# ZNF432

Organism: Homo sapiens
Source: miEAA, miRTarBase mature

microRNAs (12):
hsa-miR-1260a, hsa-miR-324-3p, hsa-miR-4719, hsa-miR-1245a, hsa-miR-6513-3p, hsa-miR-6843-3p, hsa-miR-8079, hsa-miR-4731-3p, hsa-miR-6848-3p, hsa-miR-4801, hsa-miR-320a-3p, hsa-miR-3120-3p
